# ZNF433 (zinc finger protein 433)

Organism: Homo sapiens
Source: ChEA3 tissue library, ovary
Content: genes co-expressed with the factor in samples of this tissue

Co-expressed genes (300):
ZNF682, RRAGB, ZNF429, VSX2, HNRNPA1P12, UBE2V1P2, ZNF44, CSRP3, RP11-531F16.3, H2BW2, GSX2, ZNF700, RPSAP74, PNMA5, RPL21P129, ZNF443, MED21, NPM1P48, ZNF391, BRCC3, CALM2P4, APIP, HARBI1, CDK20, RAB3D,
AGGF1P2, ANAPC4, SLC9A7, PIGB, USP37, ZNF98, ICA1, LMBRD1, ZCCHC10, KRT18P58, ELAC1, CTD-2542C24.14, POLR3C, NEK5, BRMS1L, ZNF849P, OR10AD1, RP11-365D23.4, TBC1D19, PHF7, AC105402.2, RPL21P127, TSNAX, DCTN6, RP11-546M4.1,
ZNF132, ZNF440, GNRHR2P1, MRPS14, ZNF570, UNC79, HNRNPKP3, TMEM184C, RP11-177B4.1, ZNF561, MED7, PADI6, TNFAIP8, H2AZP3, CD69, RP11-44N12.4, RP11-466J24.1, AC016716.1, SEC24A, VPS29, TRAV23DV6, RP11-641C17.4, CLEC2D, GOLGA6L3P, CARTPT,
RP11-302F12.2, MED6, OR8B2, RP11-3L10.3, SDAD1P2, SLC22A6, PLAAT2, RPL23AP51, RP4-725G10.3, CPLANE1, TYRL, MRPL20P1, RP6-204F4.2, RP11-471G13.2, FCF1P9, GSTM5P1, SLX4IP, UBA3, KRT18P43, RP11-393K19.1, RP5-1024G6.9, MTND2P6, RPS3AP43, RPL21P32, ZPR1P1,
UBQLN3, HMGB1P7, CTD-2230M5.3, HNRNPA1P73, ZFP30, LIMS4, HSPA14, ZNF763, RP5-947P14.2, STRN3, KRT18P4, MAP3K8, RP11-365O16.5, NDUFB9P1, RP11-577N1.2, AC017078.1, MTND1P36, RP11-2G17.1, AC126544.4, RP11-742D12.1, TERF1P1, HORMAD1, RAX, POPDC3, ZNF99,
RP11-673D15.8, RP11-342F21.1, HNRNPCP8, KCNMB3P1, TMF1, PRDX2, FAM30B, CGRRF1, KRABD2, AC073465.1, ING3, RP11-844G16.1, RP11-467L19.8, CCDC30, IL33R, RP11-109N23.1, GSTM2, L3MBTL3, DORIP1, RPS3AP39, KRT8P13, IPO7P2, TBC1D3P3, RP11-616M17.1, PRB3,
ETF1P1, FAM8A2P, OR7E117P, AC005776.1, KIAA1143, CDCA3, RPS10P3, NPM1P28, ZKSCAN4, TRAV13-1, ZUP1, RP11-18B3.3, CTAGE11P, RP11-359H18.2, RPL5P17, CASP6, RP13-93L13.1, HNRNPA1P11, CICP5, RP3-415N12.1, ZNF140, RP11-317B7.2, RP11-310H4.6, ACTL9, NSG2,
THAP12P2, RP11-5A11.2, BAZ2B, AC138517.6, RP11-42O15.2, HIGD1C, FARSBP1, ZNF564, VPS4B, RPL17P26, RP11-332O19.2, IL5, USP12PX, HNRNPA3P8, AC092106.1, RPL5P18, AL121657.4, GDAP2, PDCL3P4, GPX1P2, ST13P19, NDUFB6, COX6CP8, RP11-311P8.2, RP11-107K17.2,
PPATP1, AC006328.1, AC012005.2, MTND1P34, IKZF2, SETP11, RP11-347J14.4, RP11-84A14.6, BTBD10P2, HNRNPA1P36, BNIP3P29, ZNF736P8Y, IFI27, ARL2BPP2, MTCO3P17, CTA-415G2.2, NME5, RIOK2, OR52Z1, C4orf33, PSME2, CASS4, RPL17P20, IGKV2-10, RPL12P14,
TEX10, CYP3A7-CYP3A51P, TLK1P1, PALB2, FAM133CP, OSCP1, IL6STP1, ZNF441, MPHOSPH8, MTA3, CIDECP1, AMHR2, RP11-204E4.4, RP11-478B9.3, ACVR2A, DCAF13P3, RP11-33I11.3, ZNF136, RPSAP16, RP11-257I8.1, IQCK, HSPA8P11, OR4A14P, RP3-405J10.5, TLE1P1,
STX17, RPF2P1, AC008155.2, SETP22, TMBIM4, RPL31P58, RPS13P2, RP11-204M4.1, CTAGE16P, MTND2P40, RPL3P12, AC139103.1, RP11-95J11.1, RPL7P58, C6orf62, RBM4B, AC023128.2, RO60, ZNF208, RP11-484D2.3, RP4-718P11.1, TPT1P8, SGPL1, ZMYM5, SERINC5,
OR4C50P, RP11-81M19.1, HSPA8P18, RP11-481A20.10, RP11-102M11.1, AP1M2, BET1, PAN3, ZNF772, LPAR6, OR5T1, PA2G4P3, CTC-471F3.5, GMEB1, RP11-744D14.1, LNX1, RPS4XP17, AGGF1P3, HNRNPA1P37, ETV3L, RP11-1217F2.9, NDUFS4, RP11-19G24.1, ZBTB43, WDR41
